Gastric_ulcer
Homo sapiens, Enrichr library Jensen TISSUES

Set type: genes or proteins expressed in a tissue or cell type
Resource: http://tissues.jensenlab.org/

Genes (15):
ATP12A, ATP4A, BICDL3P, FGF2, GAST, HRH2, HSPA4, IL1B, MPO, PTGS2, RGMA, S100A8, SST, TNF, VEGFA
